Organism: Mus musculus
Source: Gene Ontology annotations
Aspect: molecular function
Evidence codes: IBA biological aspect of ancestor; IEA electronic annotation; ISO sequence orthology; ISS sequence or structural similarity

Genes annotated directly (1):
- Blvrb (biliverdin reductase B): enables, IEA; ISS; IBA; ISO

GO term: riboflavin reductase (NADPH) activity
Catalysis of the reaction: reduced riboflavin + NADP+ = riboflavin + NADPH + 2 H+.
Identifier: GO:0042602
Synonyms: NADPH-riboflavin oxidoreductase activity
Parent terms: is a riboflavin reductase [NAD(P)H] activity
